regulation of AMPA glutamate receptor clustering (GO:1904717)
Mus musculus, miEAA, GO Annotations indirect mature

microRNAs (43):
- mmu-miR-466k
- mmu-miR-297b-3p
- mmu-miR-466l-3p
- mmu-miR-466e-3p
- mmu-miR-340-5p
- mmu-miR-758-3p
- mmu-miR-449b
- mmu-miR-344d-3p
- mmu-miR-3071-5p
- mmu-miR-301b-3p
- mmu-miR-181a-5p
- mmu-miR-410-3p
- mmu-miR-466i-3p
- mmu-miR-344e-3p
- mmu-miR-149-5p
- mmu-miR-34c-5p
- mmu-miR-30e-5p
- mmu-miR-466d-5p
- mmu-miR-342-3p
- mmu-miR-34a-5p
- mmu-miR-466d-3p
- mmu-miR-669m-3p
- mmu-miR-466i-5p
- mmu-miR-449c-5p
- mmu-miR-24-3p
- mmu-miR-669b-5p
- mmu-miR-466n-3p
- mmu-miR-760-5p
- mmu-miR-709
- mmu-miR-1264-3p
- mmu-miR-511-3p
- mmu-miR-3961
- mmu-miR-449a-5p
- mmu-miR-466a-3p
- mmu-miR-425-5p
- mmu-miR-467g
- mmu-miR-34b-5p
- mmu-miR-15a-5p
- mmu-miR-466l-5p
- mmu-miR-329-3p
- mmu-miR-377-3p
- mmu-miR-124-3p
- mmu-miR-362-3p
